Organism: Mus musculus
Source: singleCellBase
Tissue: Gastrocnemius muscle

Markers, PMID 31462499 (3):
- Acta1 (actin alpha 1, skeletal muscle)
- Ttn (titin)
- Mylpf (myosin light chain, phosphorylatable, fast skeletal muscle)

Cell type: Muscle cells, Gastrocnemius muscle
Papers: Neutrophils promote tumor resistance to radiation therapy
